Cell type: T follicular helper(Tfh) cell, Blood, Peripheral T-cell lymphoma
Species: Homo sapiens
Database: CellMarker 2.0
Cell Ontology: CL:0002038
Papers: Reproducing the molecular subclassification of peripheral T-cell lymphoma-NOS by immunohistochemistry. Blood 2019 (PMID 31562134)
Tissue: Blood
Condition: Peripheral T-cell lymphoma

Marker genes (5):
- CXCL13 (C-X-C motif chemokine ligand 13): experiment (PMID 31562134)
- ICOS (inducible T cell costimulator): experiment (PMID 31562134)
- BCL6 (BCL6 transcription repressor): experiment (PMID 31562134)
- MME (membrane metalloendopeptidase): reported as CD10; experiment (PMID 31562134)
- PDCD1 (programmed cell death 1): reported as PD1; experiment (PMID 31562134)
